PASK (PAS domain containing serine/threonine kinase)
Homo sapiens, KEA3, GTEx.coexp library

Content: genes co-expressed with the kinase across GTEx samples

Co-expressed genes (300):
CCNA1, GUCA1A, C5orf58, ANKRD45, CCDC34, TMEM191A, CCNB2, DDX25, TMEM277P, TTC21A, SPATA33, MOV10L1, CFAP57, CDC25A, DMRTB1, LINC01664, PRRC2A, DDX4, WDR54, KASH5, RANGAP1, DPY19L2P2, RAD51, S100PBP, UBE2S,
C5orf47, DNAL4, LIN28B, TMPO-AS1, FANCI, EDC3, BAP1, SMG7, RETREG2, LRRC73, ZBTB32, ZNF821, REXO1, SRRT, RBMXL2, DDX39A, ANKRD30BL, KCTD19, CCDC88C, SBNO1, TTK, RNF138, ATXN2L, UBE2N, FER1L5,
TTLL4, ZNF318, SRPK2, SAMD15, C1orf159, C2orf42, JPT1, NUP210, FBRS, SUGP2, TLE4, TERT, VRK1, PWRN1, TEX14, KIF22, HORMAD2, CDC25C, CCHCR1, G2E3, EWSR1, SMARCB1, HIPK4, DZANK1, IL4I1,
CHTF18, CATSPERG, LINC01206, LEKR1, TRIM17, PCSK4, TERB1, TDRD12, RNF157-AS1, SYNGR4, TRIM66, KDM1A, SYCE1, UBR7, SPEF1, CCDC157, CKS2, DNAH8, NCAPH, STK31, CCDC172, LRRC56, NEK2, LRRC27, CEP250,
ZNF541, CNTRL, BRD8, CFAP184, PRR22, ANKMY1, TOPAZ1, STPG1, FANCA, DRC7, ERICH3, TPTE2, FANCD2, STRBP, LINC01685, KDM4D, WBP2NL, FBF1, HERC5, MEI1, TSNAXIP1, TDRD5, DHX30, MAP3K14-AS1, TRIM71,
KATNB1, SUPT5H, ZNF473, RIBC2, DRC5, GDF9, SSX2IP, AUNIP, TBC1D26, MSH5, HENMT1, NPAP1, GTF2F1, CCDC150, FBXO43, STAG3, LINC00494, RECQL4, PSMA8, ELOF1, CEP72, SPATA3-AS1, RNF32, CDCA2, KHDC1L,
SBF1, RAD17, ZNF571-AS1, GTSF1, BEND4, KNTC1, SYCP2, GAS2L1P2, LEF1-AS1, CDCA5, SUV39H2, AGBL2, SYMPK, COX6B2, GGA1, LRRC37A6P, IFT122, CENPS, BUB1, QRICH2, RFX4, FBXO15, ORC6, ZPBP2, TSPYL6,
CDC45, PPM1G, PLK4, CMTR1, DAW1, DCAF4L2, CENPU, TMEM191C, ABCA17P, GPR55, PHKG2, NUP188, TSGA10, CCDC138, CCDC74B, LRRIQ3, TDP1, CNNM1, CDCA8, HORMAD1, LRTOMT, KNL1, CSNK1G2, IQCC, NFYA,
THOP1, PLCH1, SCAND3, SNAPC4, PTPN7, CEP43, MBD1, SYCE2, DPEP3, MTF2, C11orf65, CSNK1G1, STKLD1, DAZL, ZMYND19, NLRP4, ASF1B, TDRD9, TCF3, ARID3B, ANKRD18DP, SYCP3, TRAIP, CFAP96, DRC2,
CFAP99, CDCA3, KCTD13, RAE1, SPAG5, PTTG1, CLEC16A, WDR93, SMC1B, NUF2, WDR97, GPR137, RNF17, C12orf42, FANK1, TROAP, GINS1, SF3B2, LRRC36, BUB1B, LRCH4, ANKRD19P, ITPRIPL1, FKBP6, MFSD6L,
TOMM34, ADAD2, FER1L6-AS2, SUSD3, SRRM2-AS1, KLHDC9, DOT1L, KIF2C, KIF24, PKMYT1, KPNA2, MARCHF11, TCP10L2, LIAT1, NR6A1, DMRTC2, HIC2, ASZ1, DTL, PDXK, ODAD4, PPP1R7, MEIOB, DBF4, TCAM1P,
MAJIN, EXD1, TESMIN, KIF15, CUL9, DBF4B, ZNF646, VRK3, NSD2, TH2LCRR, NME5, PBK, SMARCA4, POLR2A, CNTD1, RAD54L, SLC9C2, KDM5B, PRR19, LMNB1-DT, LIG1, MED26, EZH2, PPP6R1, DRC10
